Relations of Homo sapiens HSPG2 in MSigDB transcription factor motif sets, through Pathway Commons

HSPG2 has its expression controlled by AR; FOXD1; FOXF2; FOXO4; GATA1; GATA3; HMGA1; JUN; MAZ; NFE2L2; PAX4; RFX1; SOX9; SREBF1; STAT5A; STAT6.